GO term: Golgi stack
Species: Candida tropicalis MYA-3404
Database: Gene Ontology annotations
Description: The set of thin, flattened membrane-bounded compartments, called cisternae, that form the central portion of the Golgi complex. The stack usually comprises cis, medial, and trans cisternae; the cis- and trans-Golgi networks are not considered part of the stack.
Identifier: GO:0005795
Synonyms: Golgi cisternae
Parent terms: is a Golgi apparatus subcompartment
Aspect: cellular component
Evidence codes: IEA electronic annotation

Genes annotated directly (1):
- CTRG_04657 (uncharacterized protein): located in, IEA
